digestive system process
Homo sapiens, Harmonizome dataset GO Biological Process Annotations 2015

A physical, chemical, or biochemical process carried out by living organisms to break down ingested nutrients into components that may be easily absorbed and directed into metabolism. (Gene Ontology, GO_0022600)

Link: http://amigo.geneontology.org/amigo/term/GO:0022600
Set type: biological process

Genes (52):
ABCG5, ABCG8, ACO1, ADRA2A, AKR1C1, AQP1, AQP5, CCKBR, CHRM1, CHRM3, CHRM5, COPA, DRD3, F11R, FABP1, GCNT3, GHRL, HRH2, IREB2, KCNN4, LDLR, MOGAT2, MUC13, MUC2, MUC4,
MUC6, NMU, NOD2, NPC1L1, NPR3, PBLD, PNLIP, RBP4, SCT, SERPINA3, SLC26A6, SLC26A7, SLC5A1, SLC9A4, SOAT2, SOX9, STATH, STRAP, TFF1, TJP2, TLR4, TLR9, TRPC1, UCN, VDR,
VSIG1, ZNF830
